Organism: Gallus gallus
Source: Gene Ontology annotations
Aspect: biological process
Evidence codes: IEA electronic annotation

Genes annotated directly (3):
- JAG1 (jagged canonical Notch ligand 1): involved in, IEA
- LAMA1 (laminin subunit alpha 1): involved in, IEA
- LAMA5 (laminin subunit alpha 5): involved in, IEA

Further genes annotated to more specific terms (237):
A0A1D5PL70 A0A8V0XN14 A0A8V0XTP1 A0A8V0XY91 A0A8V0ZHG0 A0A8V0ZI40 A0A8V1A7R6 ACKR3 ACVRL1 ADGRA2 ADGRG1 AGGF1 AGR2 ALDH1A2 AMOT AMOTL1 AMOTL2 ANGPT2 ANGPTL3 APOA1BP APOLD1 ASB2 ATOH8 ATP5B ATVR1
BLOC1S6 BMP4 BMP5 BMP7 BMPR1A BMPR2 BSG BVES C1GALT1 CCDC103 CCDC39 CCDC40 CCM2 CCM2L CCN3 CD34 CD93 CDH2 CDH5 CDH7 CER1 CFC1 CHRD CLEC14A COL18A1
COL4A1 CTNNB1 CTSH CTSZ CYP1B1 DAB2IP DACT1 DEAF1 DLL1 DLL4 DNAAF1 DVL1 E2F7 E2F8 EDN2 EFNB2 EGF EGR3 EHD4 EIF2AK3 EMID1 ENG EPGN EPHB1 EPHB2
EPHB3 ETS2 FBN1 FGF1 FGF10 FGFR2 FLT1 FLT4 FOXN1 FZD4 GATA2 GATA3 GATA4 GDF2 GDNF GJA5 GLMN GNAI2 GPLD1 GPR15 GREM1 GRHL3 HAS2 HES1 HEY1
HOXA1 HOXA3 HOXB13 HOXB3 HPSE HS3ST3A1 ID2 IGFBP7 IHH IL8L2 IRX1 IRX2 ITGA2B ITGAV ITGB1 ITGB1BP1 JAM3 JMJD6 KDM2B KDR KIF26B KLHL3 LAMA4 LEPR LGR4
LHX1 LOC107049953 LOC107051159 LOC121107687 LOX LOXL2 LRP2 LRP5 MED1 MEIS1 MICALL1 MINAR2 MMRN2 MTHFD1 MTHFD1L MYH9 MYLK NBL1 NOG NOTCH1 NOTCH2 NOX1 NPHP3 NPPC NPR2
NR4A1 NRCAM NRP1 NRP2 NRXN1 NRXN3 OSR1 OTU PACSIN2 PAK1 PANK2 PARVA PAX2 PAXIP1 PDGFRB PGF PHACTR4 PITX2 PKD1 PKNOX1 PLXNB2 PLXND1 PODXL PRCP PRICKLE1
PRKX PROX1 PTCH1 PTK2 PTK2B PTPRB RALA RBPJ RBPMS2 RECK RNASE6 RNF213 ROBO1 RSFR RSPO3 RYR2 S1PR1 SAT1 SCG2 SCRIB SDCCAG8 SEMA3E SERPINF2 SFRP2 SFRP5
SIM1 SIRT1 SLC31A1 SLIT2 SMO SOX11 SOX17 SOX9 SPARC SPRED1 SRF STRA6 SYK TBX2 TBX20 TBX3 TCAP TCF21 TEK TGFB2 TGFBI THBS1 THY1 TIE1 TMEM201
TMEM59L TRAF6 VANGL2 VASP VEGFA VEGFC VEGFRKDRL WNK4 WNT11 WT1 YWHAZ ZIC3

GO term: tube morphogenesis
The process in which the anatomical structures of a tube are generated and organized. Epithelial and endothelial tubes transport gases, liquids and cells from one site to another and form the basic structure of many organs and tissues, with tube shape and organization varying from the single-celled excretory organ in Caenorhabditis elegans to the branching trees of the mammalian kidney and insect tracheal system.
Identifier: GO:0035239
Parent terms: is a anatomical structure morphogenesis; part of tube development
Child terms with annotated genes: tube formation (42); blood vessel morphogenesis (162); digestive tract morphogenesis (12); semicircular canal morphogenesis (5); branching morphogenesis of an epithelial tube (24); cloacal septation (1); epithelial tube morphogenesis (88); ureter morphogenesis (1)
